TG(18:0/20:3n6/22:0)
Homo sapiens, Harmonizome dataset HMDB Metabolites of Enzymes

Link: http://www.hmdb.ca/metabolites/HMDB45156
Set type: metabolite
Association: protein-metabolite associations by manual literature curation
Measurement: association by literature curation

Genes (34):
- MTTP (microsomal triglyceride transfer protein)
- APOA5 (apolipoprotein A5)
- LIPF (lipase F, gastric type)
- APOA1 (apolipoprotein A1)
- CEL (carboxyl ester lipase)
- LPL (lipoprotein lipase)
- APOA4 (apolipoprotein A4)
- PNLIP (pancreatic lipase)
- PNPLA3 (patatin like domain 3, 1-acylglycerol-3-phosphate O-acyltransferase)
- MOGAT3 (monoacylglycerol O-acyltransferase 3)
- MGLL (monoglyceride lipase)
- APOB (apolipoprotein B)
- CETP (cholesteryl ester transfer protein)
- LIPA (lipase A, lysosomal acid type)
- CES1 (carboxylesterase 1)
- LIPE (lipase E, hormone sensitive type)
- CD36 (CD36 molecule (CD36 blood group))
- LIPG (lipase G, endothelial type)
- PNLIPRP1 (pancreatic lipase related protein 1)
- P4HB (prolyl 4-hydroxylase subunit beta)
- DGAT1 (diacylglycerol O-acyltransferase 1)
- MOGAT1 (monoacylglycerol O-acyltransferase 1)
- DGAT2 (diacylglycerol O-acyltransferase 2)
- APOC3 (apolipoprotein C3)
- PLB1 (phospholipase B1)
- CPT1A (carnitine palmitoyltransferase 1A)
- CPT1B (carnitine palmitoyltransferase 1B)
- SLC27A1 (solute carrier family 27 member 1)
- MOGAT2 (monoacylglycerol O-acyltransferase 2)
- APOE (apolipoprotein E)
- CPT2 (carnitine palmitoyltransferase 2)
- PNLIPRP2 (pancreatic lipase related protein 2 (gene/pseudogene))
- PNPLA4 (patatin like domain 4, phospholipase and triacylglycerol lipase)
- LIPC (lipase C, hepatic type)
